# GOBP_REGULATION_OF_SKELETAL_MUSCLE_CONTRACTION_BY_CALCIUM_ION_SIGNALING

Organism: Homo sapiens
Source: MSigDB 2026.2.Hs, GO biological process

regulation of skeletal muscle contraction by calcium ion signaling

Members (7):
- CASQ1 (calsequestrin 1)
- DMD (dystrophin)
- DMPK (DM1 protein kinase)
- FKBP1A (FKBP prolyl isomerase 1A)
- GSTM2 (glutathione S-transferase mu 2)
- GSTO1 (glutathione S-transferase omega 1)
- PRKD1 (protein kinase D1)

Exact source: GO:0014722
